mitotic intra-S DNA damage checkpoint signaling
Xenopus tropicalis, Gene Ontology annotations

A mitotic cell cycle checkpoint that slows DNA synthesis in response to DNA damage by the prevention of new origin firing and the stabilization of slow replication fork progression.

Identifier: GO:0031573
Synonyms: intra-S DNA damage checkpoint; mitotic intra-S DNA damage checkpoint; signal transduction involved in intra-S DNA damage checkpoint
Parent terms: is a mitotic DNA damage checkpoint signaling
Aspect: biological process
Evidence codes: IBA biological aspect of ancestor

Genes annotated directly: involved in, IBA (9):
- eme1 (essential meiotic structure-specific endonuclease 1)
- eme2 (essential meiotic structure-specific endonuclease subunit 2)
- fancd2 (FA complementation group D2)
- hus1 (HUS1 checkpoint clamp component)
- mre11 (MRE11 homolog, double strand break repair nuclease)
- mus81 (MUS81 structure-specific endonuclease subunit)
- rad17 (RAD17 checkpoint clamp loader component)
- rad9a (RAD9 checkpoint clamp component A)
- rad9b (RAD9 checkpoint clamp component B)
